Therapeutic Target Database, successful target

Drugs by highest clinical status
Approved: Trimipramine (inhibitor); Protriptyline (inhibitor); Desipramine (inhibitor); Iobenguane I-123 (inhibitor); Desvenalfaxine succinate (inhibitor); Maprotiline (inhibitor); Atomoxetine (inhibitor); Imipramine (inhibitor); Amoxapine (inhibitor); Milnacipran (inhibitor); Mazindol (modulator); Reboxetine (inhibitor); Phentermine (inhibitor); Duloxetine (inhibitor); Levomilnacipran (modulator); Sibutramine (modulator); Amfepramone (inhibitor); Tapentadol hydrochloride (modulator); Phenmetrazine (inhibitor); Venlafaxine (inhibitor); Bupropion (inhibitor); Amitriptyline (inhibitor); Netarsudil; Cocaine (inhibitor); Acetaminophen (inhibitor); Dasotraline (inhibitor)
Phase 4: Hypericum (inhibitor); SPN-812
Phase 3: Bicifadine (modulator); Roclatan (modulator); Suronacrine maleate (modulator); Bupropion+naltrexone (inhibitor); Amitifadine (inhibitor)
Phase 2: SPN-812 (inhibitor); MCT-125 (inhibitor); 18F-LMI-1195 (enhancer); Metaiodobenzylguanidine I-131 (modulator); BLI-1005 (inhibitor); XEN-2174 (inhibitor); PDC-1421; TD-9855 (modulator); Spiroglumide (inhibitor); NS 2359 (inhibitor)
Phase 1: BL-1021 (modulator); GSK-1360707 (inhibitor)
Discontinued in Phase 2: Esreboxetine (blocker); Napitane mesilate (modulator); Radafaxine (inhibitor); R-sibutramine metabolite (modulator); Manifaxine (modulator); DOV-216303 (inhibitor); SPD-473 (inhibitor); NS-2389 (modulator)
Discontinued in Phase 1: RG-7166 (inhibitor); NSD-644 (activator)
Investigative: 4-(3'-furyl)-aniline (inhibitor); (R)-1-((S)-morpholin-2-yl)-1,2-diphenylethanol (inhibitor); 3-(3'-furyl)-aniline (inhibitor); [3H]nisoxetine (inhibitor); WAY-256805 (inhibitor); N-desalkylquetiapine (inhibitor); {2-[3-(Phenylsulfonyl)-1H-indol-4-yl]ethyl}amine (inhibitor); POLYGALATENOSIDE B (inhibitor); AMIFLAMINE (inhibitor); 2-(N-tert-Butylamino)propiophenone (inhibitor); 1-(1,2-diphenylethyl)piperazine (inhibitor); (R)-6-(pyrrolidin-3-ylmethoxy)-2-naphthonitrile (inhibitor); 2-(N-tert-Butylamino)-3'-chloroheptanophenone (inhibitor); ((3R,4R)-4-(o-tolyloxy)chroman-3-yl)methanamine (inhibitor); 2-(N-Pyrrolidinyl)-3'-methoxypropiophenone (inhibitor); 2-(2-phenyl-2-(piperazin-1-yl)ethyl)benzonitrile (inhibitor); PTI-601 (inhibitor); 1-(2-(2-bromophenyl)-1-phenylethyl)piperazine (inhibitor); norzotepine (inhibitor); 1-(2,3-Dihydro-1H-indol-5-ylmethyl)-propylamine (inhibitor); 2-(N-Pyrrolidinyl)-3'-fluoropropiophenone (inhibitor); 3-(1H-indol-1-yl)-N-methyl-3-phenylpropan-1-amine (inhibitor); 2-(N-tert-Butylamino)-3'-chlorooctanophenone (inhibitor); 1-(2-(3-methoxyphenyl)-1-phenylethyl)piperazine (inhibitor); KF-A5 (inhibitor); S33005 (inhibitor); 2-(tert-butylamino)-1-p-tolylpropan-1-one (inhibitor); Isobutyl-(4-methyl-benzyl)-piperidin-4-yl-amine (inhibitor); 3-(2-phenyl-2-(piperazin-1-yl)ethyl)benzonitrile (inhibitor); 2-(N-Cyclopentylamino)-3'-fluoropropiophenone (inhibitor); 1-(1-phenyl-2-o-tolylethyl)piperazine (inhibitor); 2pyrrolidin-1-yl-1-phenylpentan-1-one (inhibitor); Cis-3-phenoxy-2,3-dihydro-1H-inden-1-amine (inhibitor); 1-(3-bromophenyl)-2-(tert-butylamino)propan-1-one (inhibitor); N-benzyl-N-isobutylpiperidin-4-amine (inhibitor); 1-(2-(2-ethylphenyl)-1-phenylethyl)piperazine (inhibitor); 1-(2-(3-chlorophenyl)-1-phenylethyl)piperazine (inhibitor); 2-(N-Cyclopentylamino)-3'-bromopropiophenone (inhibitor); 2-(2,3-Dihydro-1H-indol-5-yl)-1-methyl-ethylamine (inhibitor); 2-(N-Pyrrolidinyl)-3'-methylpropiophenone (inhibitor); (S)-NORDULOXETINE (inhibitor); (S)-6-(pyrrolidin-3-ylmethoxy)-2-naphthonitrile (inhibitor); 1-(4-fluorophenyl)-2-pyrrolidin-1-yl-pentan-1-one (inhibitor); 2-((2-iodophenoxy)(phenyl)methyl)morpholine (inhibitor); (R)-N-isopropyl-N-(pyrrolidin-3-yl)-2-naphthamide (inhibitor); 2-(N-Cyclopentylamino)-3'-chloropropiophenone (inhibitor); MDL-28618 (inhibitor); 2-(N-Cyclopentylamino)-3'-methylpropiophenone (inhibitor); 1-(3-chlorophenyl)-2-(dimethylamino)propan-1-one (inhibitor); 2-((3-iodophenyl)(o-tolyloxy)methyl)morpholine (inhibitor); 2-(N,N-Diethylamino)-3'-chloropropiophenone (inhibitor); N-(2-oxazolemethyl)milnacipran (inhibitor); 2-(Aminomethyl)-5-(1'-naphthethyl)tetrahydrofuran (inhibitor); 2-(N-Pyrrolidinyl)-3'-bromopropiophenone (inhibitor); 2-(N-tert-Butylamino)-3'-chlorohexanophenone (inhibitor); N,N-dimethyl(2-phenoxyphenyl)methanamine (inhibitor); 2-(N-Pyrrolidinyl)-3'-nitropropiophenone (inhibitor); (S)-N-isobutyl-N-(pyrrolidin-3-yl)-2-naphthamide (inhibitor); 2-(N-tert-Butylamino)-3'-chloropentanophenone (inhibitor); 2-(tert-butylamino)-1-m-tolylpropan-1-one (inhibitor)
Investigative: 1-(2-(2-chlorophenoxy)pyridin-3-yl)piperazine (inhibitor); 1-(2-(2-ethoxyphenyl)-1-phenylethyl)piperazine (inhibitor); 3-(piperidin-4-yl)-2-(o-tolyloxy)pyridine (inhibitor); 2-(N-tert-Butylamino)-3',4'-dichloropropiophenone (inhibitor); D-257C (inhibitor); 6-(piperidin-4-ylmethoxy)-2-naphthonitrile (inhibitor); (R)-Norfluoxetine (inhibitor); PYROVALERONE (inhibitor); METHYLENEDIOXYAMPHETAMINE (inhibitor); 3-p-Tolyl-8-aza-bicyclo[3.2.1]octane (inhibitor); NISOXETINE (inhibitor); 2-Aminomethyl-5-(p-t-butylphenyl)tetrahydrofuran (inhibitor); 1-(3-chlorophenyl)-2-(piperidin-1-yl)propan-1-one (inhibitor); 1S,2R-milnacipran (inhibitor); 2-Aminomethyl-5-(p-bromophenyl)tetrahydrofuran (inhibitor); 1-(2-methylphenyl)-2-pyrrolidin-1-yl-pentan-1-one (inhibitor); D-254C (inhibitor); 2-(tert-Butylamino)-3',4'-dichlorobutyrophenone (inhibitor); 1-(2-(2-methoxyphenyl)-1-phenylethyl)piperazine (inhibitor); (R)-DULOXETINE (inhibitor); Para-chloroamphetamine (inhibitor); PF-18298 (inhibitor); [3-(3,4-Dichloro-phenyl)-indan-1-yl]-methyl-amine (inhibitor); 1-(4-nitrophenyl)-2-pyrrolidin-1-yl-pentan-1-one (inhibitor); 4-(2-(4-fluorophenoxy)-4-methylphenyl)piperidine (inhibitor); Biphenyl-2-ylmethyl-(S)-pyrrolidin-3-yl-amine (inhibitor); 4-(1H-indol-3-yl)-N,N-dimethylcyclohex-3-enamine (inhibitor); 1-(2-(2-fluorobenzyloxy)phenyl)piperazine (inhibitor); 8-Methyl-3-p-tolyl-8-aza-bicyclo[3.2.1]octane (inhibitor); 2-(N-Cyclopropylamino)-3-chloropropiophenone (inhibitor); 1-(3-methylphenyl)-2-pyrrolidin-1-yl-pentan-1-one (inhibitor); (S)-Norfluoxetine (inhibitor); D-257A (inhibitor); TQ-1017 (agonist); 2-(Aminomethyl)-5-(2'-naphthyl)tetrahydrofuran (inhibitor); 1-(3,4-Dichloro-phenyl)-3-methylamino-indan-5-ol (inhibitor); 2-(tert-Butylamino)-3',4'-dichloropentanophenone (inhibitor); WIN-35066-2 (inhibitor); (R)-2-(2-phenyl-2-(piperazin-1-yl)ethyl)phenol (inhibitor); 1-(1-(2-FLUOROPHENYL)-2-(2-(TRIFLUOROMETHOXY)PHENYL)ETHYL)PIPERAZINE (ENANTIOMERIC MIX) (inhibitor); 4-(2-((3-fluorophenoxy)methyl)phenyl)piperidine (inhibitor); 1-(4-bromophenyl)-2-(tert-butylamino)propan-1-one (inhibitor); 1-(4-bromophenyl)-2-pyrrolidin-1-yl-pentan-1-one (inhibitor); 2-Aminomethyl-5-(p-methoxyphenyl)tetrahydrofuran (inhibitor); 1-(3,4-Dichloro-phenyl)-3-diethylamino-indan-5-ol (inhibitor); 2-(2'-Aminoethyl)-5-benzyltetrahydrofuran (inhibitor); 2-(2-fluorophenoxy)-3-(piperidin-4-yl)pyridine (inhibitor); 2-(Aminomethyl)-5-phenethyltetrahydrofuran (inhibitor); 1-(1,4-diphenylbutan-2-yl)piperazine (inhibitor); D-211B (inhibitor); 2-Aminomethyl-5-(phenyl)tetrahydrofuran (inhibitor); 1-(2-(3-fluorophenoxy)phenyl)piperazine (inhibitor); [3H]WIN35428 (inhibitor); 1-(4-iodophenyl)-2-pyrrolidin-1-yl-pentan-1-one (inhibitor); 1-(3-iodophenyl)-2-pyrrolidin-1-yl-pentan-1-one (inhibitor); 4-(2-(3-fluorophenoxy)-4-methylphenyl)piperidine (inhibitor); 2-(tert-butylamino)-1-(3-chlorophenyl)butan-1-one (inhibitor); 2-Aminomethyl-5-(p-chlorophenyl)tetrahydrofuran (inhibitor); 1-(2-(6-fluoronaphthalen-2-yl)ethyl)piperazine (inhibitor); D-211A (inhibitor)
Investigative: (+/-)-3-((naphthalen-2-yloxy)methyl)pyrrolidine (inhibitor); 3-(2-phenyl-2-(piperazin-1-yl)ethyl)phenol (inhibitor); 4-(2-(phenoxymethyl)phenyl)piperidine (inhibitor); D-166A (inhibitor); Trans-3-(o-tolyloxy)-2,3-dihydro-1H-inden-1-amine (inhibitor); R-NORDULOXETINE (inhibitor); 1-naphthalen-2-yl-2-pyrrolidin-1-yl-pentan-1-one (inhibitor); 2-(Aminomethyl)-5-(1'-naphthyl)tetrahydrofuran (inhibitor); 1-(2-((3-fluorophenoxy)methyl)phenyl)piperazine (inhibitor); RTI-219 (inhibitor); 1-(2-(2-chlorophenyl)-1-phenylethyl)piperazine (inhibitor); 2-(N-Cyclopentylamino)-3'-methoxypropiophenone (inhibitor); 1-(2-(benzyloxy)phenyl)piperazine (inhibitor); 4-(2-(3-chlorophenoxy)phenyl)piperidine (inhibitor); 1-(2-phenoxyphenyl)piperazine (inhibitor); 4-(2-phenoxyphenyl)piperidine (inhibitor); 1-(1-phenyl-2-(2-propoxyphenyl)ethyl)piperazine (inhibitor); 4-((naphthalen-2-yloxy)methyl)piperidine (inhibitor); (R)-N-isobutyl-N-(pyrrolidin-3-yl)-2-naphthamide (inhibitor); 4-(2-fluoro-6-(4-fluorophenoxy)phenyl)piperidine (inhibitor); 4-(2-(benzyloxy)phenyl)piperidine (inhibitor); 4-(2-fluoro-6-(3-fluorophenoxy)phenyl)piperidine (inhibitor); 4-(2-(2-fluorobenzyloxy)phenyl)piperidine (inhibitor); 4-(2-(4-fluorophenoxy)phenyl)piperidine (inhibitor); 4-(2-(2-fluoro-5-methylphenoxy)phenyl)piperidine (inhibitor); 4-(2-(benzyloxy)-3-fluorophenyl)piperidine (inhibitor); 1-(1-(4-FLUOROPHENYL)-2-(2-(TRIFLUOROMETHOXY)PHENYL)ETHYL)PIPERAZINE (ENANTIOMERIC MIX) (inhibitor); 4-(2-(benzyloxy)-6-fluorophenyl)piperidine (inhibitor); 2-Amino-1-(4-methylthiophenyl)propane (inhibitor); 1-(2-(2-(DIFLUOROMETHOXY)PHENYL)-1-PHENYLETHYL)PIPERAZINE (ENANTIOMERIC MIX) (inhibitor); 4-(3-fluoro-2-phenoxyphenyl)piperidine (inhibitor); 2-phenoxy-3-(piperidin-4-yl)pyridine (inhibitor); (S)-3-(naphthalen-2-ylmethoxy)pyrrolidine (inhibitor); 4-(2-fluoro-6-phenoxyphenyl)piperidine (inhibitor); 3alpha-(bis-chloro-phenylmethoxy)tropane (inhibitor); 2-(2-chlorophenoxy)-3-(piperidin-4-yl)pyridine (inhibitor); 4-(2-(3-fluorophenoxy)phenyl)piperidine (inhibitor); 2-(2-methoxyphenoxy)-3-(piperidin-4-yl)pyridine (inhibitor); 1-(2-(4-fluorophenoxy)phenyl)piperazine (inhibitor); 4-(2-(4-fluorobenzyloxy)phenyl)piperidine (inhibitor); 1-(2-(phenoxymethyl)phenyl)piperazine (inhibitor); PF-526014 (inhibitor); 4-(2-fluoro-6-(2-fluorophenoxy)phenyl)piperidine (inhibitor); (R)-3-(naphthalen-2-ylmethoxy)pyrrolidine (inhibitor); Difluorobenztropine (inhibitor); (2S,3S)-2-Phenyl-3,5,5-trimethylmorpholin-2-ol (inhibitor); (2S,3S)-2-(m-Tolyl)-3,5,5-trimethylmorpholin-2-ol (inhibitor); 7-(piperidin-4-ylmethoxy)-2-naphthonitrile (inhibitor); S-34324 (inhibitor); PF-3409409 (inhibitor); METHYLENEDIOXYMETHAMPHETAMINE (inhibitor); MMDA (modulator); 4-(4-butylpiperidin-1-yl)-1-o-tolylbutan-1-one (inhibitor)

Function: Amine transporter. Terminates the action of noradrenaline by its high affinity sodium-dependent reuptake into presynaptic terminals.
Class: Neurotransmitter:sodium symporter
Synonyms: Solute carrier family 6 member 2; Sodium-dependent noradrenaline transporter; SLC6A2; NET1; NET; NAT1
Gene: SLC6A2
Target: Norepinephrine transporter (NET)
